# Late primary s cytes, Testicle

Organism: Ovis aries
Source: singleCellBase
Tissue: Testicle

Markers, PMID 33197070 (3):
- LCA5 (lebercilin LCA5)
- LRRIQ1 (leucine rich repeats and IQ motif containing 1)
- TMEM107 (transmembrane protein 107)

Papers: Characterization of sheep spermatogenesis through single-cell RNA sequencing
